Organism: Drosophila melanogaster
Source: Gene Ontology annotations
Aspect: biological process
Evidence codes: IEA electronic annotation; IMP mutant phenotype

Genes annotated directly (8):
- Cad99C (Cadherin 99C): involved in, IMP PMID:24718992
- crb (crumbs): involved in, IMP PMID:12526813
- hkb (huckebein): involved in, IMP PMID:12526813
- hry (hairy): involved in, IMP PMID:12526813
- klar (klarsicht): involved in, IMP PMID:12526813
- kug (kugelei): involved in, IEA
- N (Notch): involved in, IEA
- shg (shotgun): involved in, IEA

Further genes annotated to more specific terms (171):
dnd rhea dysf CG14933 CCT3 DCTN1-p150 sty Gyc76C grh arm Mmp2 Vha26 ttk noc Cdc42 Rho1 Fmr1 Pvf1 sna barr scrt sqh apn pbl heca
Spn43Aa Smn D dmt Gp93 zip btl drk bs esg stumps tin ct form3 garz Pvr mmy TSG101 l(1)sc crn Inx2 Kah hop EcR flz
Vha68-2 Stat92E rib lolal VhaAC39-1 Slik ase Kr mew thr par-6 pan Sec23 Mtp shn wat ecd Ras85D btsz Nsf2 mTor CG17211 svp gammaCOP cad
pyd robo1 puc stac tnc pim Vha100-1 ago Mmp1 Rab35 foi CG12605 bsk Sos cv-c Rheb shot sob hh SPARC Dhc64C wg Raf Act5C Vhl
gbb ich rho seq bowl Sec24CD CG45105 upd1 pnt ed tau VhaAC39-2 Rac1 Vha13 dpp lin Rbcn-3A wor byn put Moe Hph LanB2 fkh Cds
ksr vkg twi Zyx Membrin raw odd Dad fand Zpr1 bnl spi VhaPPA1-1 caps Dsor1 wkd Ptp4E Egfr rl Rbcn-3B drm Smurf Shc Timp lin-28
baz kkv trn Rac2 fog Dlic knk Mkp3 Col4a1 trh Lam dome cnk aPKC Notum Ptp10D ac Sac1 LanB1 Sec5 S

GO term: tube morphogenesis
The process in which the anatomical structures of a tube are generated and organized. Epithelial and endothelial tubes transport gases, liquids and cells from one site to another and form the basic structure of many organs and tissues, with tube shape and organization varying from the single-celled excretory organ in Caenorhabditis elegans to the branching trees of the mammalian kidney and insect tracheal system.
Identifier: GO:0035239
Parent terms: is a anatomical structure morphogenesis; part of tube development
Child terms with annotated genes: tracheal outgrowth, open tracheal system (17); tube fusion (21); tube formation (46); digestive tract morphogenesis (71); branching morphogenesis of an epithelial tube (62); epithelial tube morphogenesis (114)
